# nucleoside:sodium symporter activity (GO:0005415)

Organism: Homo sapiens
Source: miEAA, GO Annotations indirect mature

microRNAs (103):
hsa-miR-103a-3p, hsa-miR-106a-3p, hsa-miR-106a-5p, hsa-miR-106b-5p, hsa-miR-107, hsa-miR-1193, hsa-miR-122-3p, hsa-miR-1224-3p, hsa-miR-1225-5p, hsa-miR-1244, hsa-miR-1245b-3p, hsa-miR-1261, hsa-miR-1281, hsa-miR-1301-3p, hsa-miR-17-5p, hsa-miR-186-5p, hsa-miR-1976, hsa-miR-208a-5p, hsa-miR-208b-5p, hsa-miR-20a-5p, hsa-miR-20b-5p, hsa-miR-26b-5p, hsa-miR-302a-3p, hsa-miR-302b-3p, hsa-miR-302c-3p,
hsa-miR-302d-3p, hsa-miR-302e, hsa-miR-3121-5p, hsa-miR-3130-3p, hsa-miR-3133, hsa-miR-3194-5p, hsa-miR-3663-5p, hsa-miR-3682-5p, hsa-miR-371a-5p, hsa-miR-371b-5p, hsa-miR-372-3p, hsa-miR-372-5p, hsa-miR-373-3p, hsa-miR-373-5p, hsa-miR-378a-5p, hsa-miR-421, hsa-miR-4253, hsa-miR-4275, hsa-miR-4279, hsa-miR-432-3p, hsa-miR-433-3p, hsa-miR-4470, hsa-miR-4485-5p, hsa-miR-4506, hsa-miR-450b-5p,
hsa-miR-4703-3p, hsa-miR-4705, hsa-miR-4709-5p, hsa-miR-4719, hsa-miR-4722-3p, hsa-miR-4731-3p, hsa-miR-4731-5p, hsa-miR-4789-5p, hsa-miR-4790-3p, hsa-miR-4793-3p, hsa-miR-4801, hsa-miR-4802-3p, hsa-miR-490-5p, hsa-miR-497-3p, hsa-miR-5047, hsa-miR-5089-5p, hsa-miR-512-3p, hsa-miR-5197-5p, hsa-miR-519d-3p, hsa-miR-520a-3p, hsa-miR-520b-3p, hsa-miR-520c-3p, hsa-miR-520d-3p, hsa-miR-520e-3p, hsa-miR-520g-3p,
hsa-miR-520h, hsa-miR-526b-3p, hsa-miR-544a, hsa-miR-548aa, hsa-miR-548ap-3p, hsa-miR-548t-3p, hsa-miR-5589-5p, hsa-miR-5683, hsa-miR-6131, hsa-miR-616-5p, hsa-miR-619-5p, hsa-miR-640, hsa-miR-6506-5p, hsa-miR-6516-5p, hsa-miR-6727-3p, hsa-miR-6747-3p, hsa-miR-6778-3p, hsa-miR-6782-3p, hsa-miR-6790-3p, hsa-miR-6807-5p, hsa-miR-6821-3p, hsa-miR-6843-3p, hsa-miR-6848-3p, hsa-miR-6849-3p, hsa-miR-6862-5p,
hsa-miR-7156-3p, hsa-miR-767-5p, hsa-miR-93-5p
